hsa-miR-1914-3p
Homo sapiens, DIANA-TarBase v9

Targets supported by HITS-CLIP (66):
ANKRD46, ARID2, ATP6V0A1, ATP6V1A, AZI2, BACH2, BRD2, C1orf56, CCND2, CDC42, CELSR2, CSDE1, E2F3, ENSG00000282034, ENSG00000285827, ENSG00000289694, EP400, FBXW11, GAB1, GABARAPL2, GLCCI1, GNG11, HBP1, INTS1, JAKMIP2,
KANK1, KAZN, KMT2A, LRRTM2, LTA4H, MAFG, MAP3K1, MAP7, MAPT, MDGA2, MEX3A, MTF1, MYO5B, NFYA, NOVA1, PEDS1-UBE2V1, PITPNC1, PLPPR4, RAB5C, RACGAP1, RALA, RAPGEF2, RILPL1, RIPOR2, RTN4RL2,
RUBCN, SALL1, SCYL2, SLC1A5, SPRYD4, SRCAP, SRRM1, ST14, THRAP3, TM9SF4, TNS1, TUG1, UBE2V1, UBE2V2, UBE3A, VDAC1
